ABC-type bile acid transporter activity
Bos taurus, Gene Ontology annotations

Enables the transfer of a solute or solutes from one side of a membrane to the other according to the reaction: cholate(in) + ATP + H2O = cholate(out) + ADP + phosphate + H+.

Identifier: GO:0015432
Parent terms: is a bile acid transmembrane transporter activity; is a ATPase-coupled carboxylic acid transmembrane transporter activity; is a ATPase-coupled lipid transmembrane transporter activity; is a ABC-type transporter activity
Aspect: molecular function
Evidence codes: IEA electronic annotation

Genes annotated directly (2):
- ABCB11 (ATP binding cassette subfamily B member 11): enables, IEA
- ABCC11 (ATP binding cassette subfamily C member 11): enables, IEA
